BCL2L14
Homo sapiens, Harmonizome dataset Pathway Commons Protein-Protein Interactions

BCL2-like 14 (apoptosis facilitator). The protein encoded by this gene belongs to the BCL2 protein family. BCL2 family members form hetero- or homodimers and act as anti- or pro-apoptotic regulators that are involved in a wide variety of cellular activities. Overexpression of this gene has been shown to induce apoptosis in cells. Three alternatively spliced transcript variants encoding two distinct isoforms have been reported for this gene. [provided by RefSeq, May 2009] (NCBI Entrez Gene Database, 79370)

Link: http://www.ncbi.nlm.nih.gov/gene/79370
Set type: interacting protein
Association: protein-protein associations from low-throughput or high-throughput protein-protein interaction data
Measurement: association by data aggregation

Genes (4):
BCL2, COPS5, BCL2L1, MELK
